APC:Cdc20 mediated degradation of cell cycle proteins prior to satisfation of the cell cycle checkpoint
Homo sapiens, Harmonizome dataset Reactome Pathways 2024

Link: https://reactome.org/PathwayBrowser/#/R-HSA-179419
Set type: pathway
Association: protein-pathway associations from curated pathways
Measurement: association by literature curation

Genes (61):
- ADRM1 (ADRM1 26S proteasome ubiquitin receptor)
- ANAPC1 (anaphase promoting complex subunit 1)
- ANAPC10 (anaphase promoting complex subunit 10)
- ANAPC11 (anaphase promoting complex subunit 11)
- ANAPC15 (anaphase promoting complex subunit 15)
- ANAPC16 (anaphase promoting complex subunit 16)
- ANAPC2 (anaphase promoting complex subunit 2)
- ANAPC4 (anaphase promoting complex subunit 4)
- ANAPC5 (anaphase promoting complex subunit 5)
- ANAPC7 (anaphase promoting complex subunit 7)
- BUB1B (BUB1 mitotic checkpoint serine/threonine kinase B)
- BUB3 (BUB3 mitotic checkpoint protein)
- CCNA1 (cyclin A1)
- CCNA2 (cyclin A2)
- CDC16 (cell division cycle 16)
- CDC20 (cell division cycle 20)
- CDC23 (cell division cycle 23)
- CDC26 (cell division cycle 26)
- CDC27 (cell division cycle 27)
- CDK1 (cyclin dependent kinase 1)
- MAD2L1 (mitotic arrest deficient 2 like 1)
- NEK2 (NIMA related kinase 2)
- PSMA1 (proteasome 20S subunit alpha 1)
- PSMA2 (proteasome 20S subunit alpha 2)
- PSMA3 (proteasome 20S subunit alpha 3)
- PSMA4 (proteasome 20S subunit alpha 4)
- PSMA5 (proteasome 20S subunit alpha 5)
- PSMA6 (proteasome 20S subunit alpha 6)
- PSMA7 (proteasome 20S subunit alpha 7)
- PSMB1 (proteasome 20S subunit beta 1)
- PSMB2 (proteasome 20S subunit beta 2)
- PSMB3 (proteasome 20S subunit beta 3)
- PSMB4 (proteasome 20S subunit beta 4)
- PSMB5 (proteasome 20S subunit beta 5)
- PSMB6 (proteasome 20S subunit beta 6)
- PSMB7 (proteasome 20S subunit beta 7)
- PSMC1 (proteasome 26S subunit, ATPase 1)
- PSMC2 (proteasome 26S subunit, ATPase 2)
- PSMC3 (proteasome 26S subunit, ATPase 3)
- PSMC4 (proteasome 26S subunit, ATPase 4)
- PSMC5 (proteasome 26S subunit, ATPase 5)
- PSMC6 (proteasome 26S subunit, ATPase 6)
- PSMD1 (proteasome 26S subunit, non-ATPase 1)
- PSMD11 (proteasome 26S subunit, non-ATPase 11)
- PSMD12 (proteasome 26S subunit, non-ATPase 12)
- PSMD13 (proteasome 26S subunit, non-ATPase 13)
- PSMD14 (proteasome 26S subunit, non-ATPase 14)
- PSMD2 (proteasome 26S subunit ubiquitin receptor, non-ATPase 2)
- PSMD3 (proteasome 26S subunit, non-ATPase 3)
- PSMD6 (proteasome 26S subunit, non-ATPase 6)
- PSMD7 (proteasome 26S subunit, non-ATPase 7)
- PSMD8 (proteasome 26S subunit, non-ATPase 8)
- RPS27A (ribosomal protein S27a)
- SEM1 (SEM1 26S proteasome subunit)
- UBA52 (ubiquitin A-52 residue ribosomal protein fusion product 1)
- UBB (ubiquitin B)
- UBC (ubiquitin C)
- UBE2C (ubiquitin conjugating enzyme E2 C)
- UBE2D1 (ubiquitin conjugating enzyme E2 D1)
- UBE2E1 (ubiquitin conjugating enzyme E2 E1)
- UBE2S (ubiquitin conjugating enzyme E2 S)
